arylformamidase activity
Macaca mulatta, Gene Ontology annotations

Catalysis of the reaction: N-formyl-L-kynurenine + H2O = formate + L-kynurenine.

Identifier: GO:0004061
Parent terms: is a hydrolase activity, acting on carbon-nitrogen (but not peptide) bonds, in linear amides
Aspect: molecular function
Evidence codes: IBA biological aspect of ancestor; IEA electronic annotation

Genes annotated directly (1):
- AFMID (arylformamidase): enables, IBA; IEA
